apomorphine
Rattus norvegicus, DrugCentral

Targets (29):
- Adra1a (adrenoceptor alpha 1A): pIC50 5.11; gpcr
- Adra1b (adrenoceptor alpha 1B): pIC50 5.11; gpcr
- Adra1d (adrenoceptor alpha 1D): pIC50 5.11; gpcr
- Adra2a (adrenoceptor alpha 2A): pIC50 7.2; gpcr
- Adra2b (adrenoceptor alpha 2B): pIC50 7.2; gpcr
- Adra2c (adrenoceptor alpha 2C): pIC50 7.2; gpcr
- Drd1 (dopamine receptor D1): pKi 7.28; gpcr
- Drd2 (dopamine receptor D2): pKi 8.74; gpcr
- Drd3 (dopamine receptor D3): pKi 7.44; gpcr
- Drd4 (dopamine receptor D4): pEC50 8.82; gpcr
- Drd5 (dopamine receptor D5): pIC50 9; gpcr
- Htr1a (5-hydroxytryptamine receptor 1A): pKi 6.53; gpcr
- Htr1b (5-hydroxytryptamine receptor 1B): pIC50 5.35; gpcr
- Htr1d (5-hydroxytryptamine receptor 1D): pIC50 5.35; gpcr
- Htr1f (5-hydroxytryptamine receptor 1F): pIC50 5.35; gpcr
- Htr2a (5-hydroxytryptamine receptor 2A): pIC50 5.35; gpcr
- Htr2b (5-hydroxytryptamine receptor 2B): pIC50 5.35; gpcr
- Htr2c (5-hydroxytryptamine receptor 2C): pIC50 5.35; gpcr
- Htr3a (5-hydroxytryptamine receptor 3A): pIC50 5.35; gpcr
- Htr3b (5-hydroxytryptamine receptor 3B): pIC50 5.35; gpcr
- Htr4 (5-hydroxytryptamine receptor 4): pIC50 5.35; gpcr
- Htr5a (5-hydroxytryptamine receptor 5A): pIC50 5.35; gpcr
- Htr5b (5-hydroxytryptamine (serotonin) receptor 5B): pIC50 5.35; gpcr
- Htr6 (5-hydroxytryptamine receptor 6): pIC50 5.35; gpcr
- Htr7 (5-hydroxytryptamine receptor 7): pKi 6.73; gpcr
- Oprd1 (opioid receptor, delta 1): pIC50 6.52; gpcr
- Oprk1 (opioid receptor, kappa 1): pIC50 6.52; gpcr
- Oprm1 (opioid receptor, mu 1): pIC50 6.52; gpcr
- Sigmar1 (sigma non-opioid intracellular receptor 1): pIC50 6.52; gpcr
